# Cell line expression cluster 43: Non-specific - Basic cellular processes

Organism: Homo sapiens
Source: Human Protein Atlas

Genes (231):
ABCA2 ABITRAM ABL1 AGPAT2 AJM1 AK1 ALG2 ANAPC2 ANKS6 ANP32B APTX ARHGEF39 ARPC5L ASB6 ATP6V1G1 B3GALT9 BBLN BRD3 BRD3OS BX664615.2 C9orf40 C9orf78 C9orf85 CAAP1 CAMSAP1
CARD19 CDC26 CDK5RAP2 CENPP CFAP157 CIBAR1 CIZ1 CKS2 CNTLN CNTRL COQ4 DCTN3 DDX31 DENND1A DMAC1 DNAJA1 DNAJC25 DNAJC25-GNG10 DNLZ DOLK DOLPP1 DPH7 DPM2 DPP7 DYNC2I2
ECPAS EDF1 EHMT1 ELP1 ENDOG ENTR1 ERCC6L2 EXD3 EXOSC2 EXOSC3 FAM120A FAM120AOS FANCC FBXW2 FBXW5 FKBP15 FKTN FUBP3 GAPVD1 GLE1 GOLGA1 GOLGA2 GPR107 GTF3C4 GTF3C5
HNRNPK HSDL2 IARS1 IDNK IER5L INIP INPP5E INVS IPPK ISCA1 KIF24 KIF27 KLHL9 KYAT1 LRSAM1 MAPKAP1 MED22 MED27 MIGA2 MRPL41 MRPL50 MRPS2 MRRF MTAP NAA35
NCBP1 NCS1 NDOR1 NDUFA8 NDUFB6 NELFB NFX1 NIBAN2 NIPSNAP3A NOL6 NOL8 NTMT1 NUDT2 NUP188 NUP214 ODF2 PABIR1 PDCL PHF19 PHF2 PHPT1 PKN3 PLAA PMPCA POLE3
POMT1 PPP1R26 PPP6C PRPF4 PRRC2B PRXL2C PSMB7 PSMD5 PTAR1 PTBP3 PTGES2 PTPA PTPDC1 PTRH1 QSOX2 RAB14 RABEPK RABGAP1 RABL6 RAD23B RBM18 RC3H2 REXO4 RFK RMI1
RNF20 RNF38 RPP25L RRAGA SAPCD2 SEC16A SECISBP2 SET SETX SH3GLB2 SIGMAR1 SLC25A25 SLC25A51 SLC27A4 SLC71A2 SMC2 SMC5 SMU1 SNAPC4 SNX30 SPIN1 SPOUT1 SPRYD3 SPTLC1 SSNA1
STOML2 STX17 SURF1 SURF2 SURF4 SURF6 SUSD1 SWI5 TBC1D13 TEX10 TMEM203 TMEM245 TMEM250 TMEM38B TOMM5 TOPORS TOR1A TOR1B TOR2A TRAF2 TRIM32 TRMO TRMT10B TRUB2 TSC1
TSTD2 TUBB4B TUT7 UBAP2 UBE2R2 UBQLN1 UCK1 URM1 VAV2 VCP VPS13A WDR5 XPA ZBTB26 ZBTB34 ZBTB43 ZBTB5 ZBTB6 ZDHHC12 ZER1 ZFP37 ZMYND19 ZNF169 ZNF189 ZNF367
ZNF484 ZNF510 ZNF658 ZNF782 ZNF79 ZNG1C
